Organism: Rattus norvegicus
Source: Alliance of Genome Resources disease annotations
Evidence codes: IAGP association of genotype and phenotype; IDA direct assay; IEA electronic annotation; IEP expression pattern; IMP mutant phenotype

Associated genes (71):
- Itsn2 (intersectin 2): implicated via orthology, IEA based on Itsn2 (Mmu)
- Coq8b (coenzyme Q8B): implicated via orthology, IEA based on Coq8 (Dme)
- Il4 (interleukin 4): marker, IEP PMID:24812565
- Sh3kbp1 (SH3 domain-containing kinase-binding protein 1): implicated via orthology, IEA based on cindr (Dme)
- Ddc (dopa decarboxylase): marker, IEP PMID:16204272
- Cmip (c-Maf-inducing protein): implicated via orthology, IEA based on CMIP (Hsa)
- Serpinc1 (serpin family C member 1): marker, IEP PMID:7532794 | marker via orthology, IEA based on SERPINC1 (Hsa)
- A2m (alpha-2-macroglobulin): marker, IEP PMID:9453001
- Bglap (bone gamma-carboxyglutamate protein): marker via orthology, IEA based on BGLAP (Hsa)
- Sgpl1 (sphingosine-1-phosphate lyase 1): implicated via orthology, IEA based on Sply (Dme)
- Apoe (apolipoprotein E): marker via orthology, IEA based on APOE (Hsa)
- Fat1 (FAT atypical cadherin 1): implicated via orthology, IEA based on Fat1 (Mmu)
- Stoml3 (stomatin like 3): implicated via orthology, IEA based on mec-2 (Cel)
- Cpb2 (carboxypeptidase B2): marker via orthology, IEA based on CPB2 (Hsa)
- Gpam (glycerol-3-phosphate acyltransferase, mitochondrial): marker, IEP PMID:18614621
- Ace (angiotensin I converting enzyme): implicated, IDA PMID:2175683; IMP PMID:15942045
- Acat1 (acetyl-CoA acetyltransferase 1): marker, IEP PMID:19147991
- Il5 (interleukin 5): marker via orthology, IEA based on IL5 (Hsa)
- Il1b (interleukin 1 beta): marker, IEP PMID:21359962 | implicated via orthology, IEA based on IL1B (Hsa) | marker via orthology, IEA based on IL1B (Hsa)
- Ctns (cystinosin, lysosomal cystine transporter): implicated via orthology, IEA based on CTNS (Hsa)
- Nfkbia (NFKB inhibitor alpha): marker via orthology, IEA based on NFKBIA (Hsa)
- Ece1 (endothelin converting enzyme 1): marker, IEP PMID:12972712
- Tnfrsf11b (TNF receptor superfamily member 11B): marker via orthology, IEA based on TNFRSF11B (Hsa)
- Apoa1 (apolipoprotein A1): marker, IEP PMID:18614621
- Epo (erythropoietin): implicated via orthology, IEA based on EPO (Hsa)
- Stom (stomatin): implicated via orthology, IEA based on mec-2 (Cel)
- Tfpi (tissue factor pathway inhibitor): marker via orthology, IEA based on TFPI (Hsa)
- Ednra (endothelin receptor type A): marker, IEP PMID:12972712
- Apob (apolipoprotein B): marker, IEP PMID:11135070
- Coq6 (coenzyme Q6 monooxygenase): implicated via orthology, IEA based on COQ6 (Sce), Coq6 (Dme)
- Nphs1 (NPHS1 adhesion molecule, nephrin): implicated via orthology, IEA based on Nphs1 (Mmu), nphs1 (Dre), sns (Dme), syg-2 (Cel) | marker, IEP PMID:15942045
- Cfl1 (cofilin 1): marker, IEP PMID:24737737
- Coq2 (coenzyme Q2, polyprenyltransferase): implicated via orthology, IEA based on Coq2 (Dme)
- Kcnj1 (potassium inwardly-rectifying channel, subfamily J, member 1): marker, IEP PMID:21606114
- Ctsl (cathepsin L): marker, IEP PMID:15197181
- Gpx3 (glutathione peroxidase 3): marker, IEP PMID:20685819 | marker via orthology, IEA based on GPX3 (Hsa)
- Arhgdia (Rho GDP dissociation inhibitor alpha): implicated via orthology, IEA based on Arhgdia (Mmu)
- Nphs2 (NPHS2 stomatin family member, podocin): implicated via orthology, IEA based on Nphs2 (Mmu) | marker, IEP PMID:15942045
- Mpv17 (mitochondrial inner membrane protein MPV17): implicated via orthology, IEA based on Mpv17 (Mmu)
- Gapvd1 (GTPase activating protein and VPS9 domains 1): implicated via orthology, IEA based on Gapvd1 (Dme)
- Gpx4 (glutathione peroxidase 4): marker via orthology, IEA based on GPX4 (Hsa)
- Kirrel3 (kirre like nephrin family adhesion molecule 3): implicated via orthology, IEA based on kirre (Dme), syg-1 (Cel)
- Coq8a (coenzyme Q8A): implicated via orthology, IEA based on Coq8 (Dme)
- Dgat1 (diacylglycerol O-acyltransferase 1): marker, IEP PMID:15200432
- Ptgs2 (prostaglandin-endoperoxide synthase 2): implicated, IMP PMID:19194550
- Nr3c1 (nuclear receptor subfamily 3, group C, member 1): marker via orthology, IEA based on NR3C1 (Hsa)
- Kirrel1 (kirre like nephrin family adhesion molecule 1): implicated via orthology, IEA based on kirre (Dme), syg-1 (Cel)
- Plce1 (phospholipase C, epsilon 1): implicated via orthology, IEA based on PLCE1 (Hsa)
- Gp1ba (glycoprotein Ib platelet subunit alpha): marker via orthology, IEA based on GP1BA (Hsa)
- Igfals (insulin-like growth factor binding protein, acid labile subunit): marker via orthology, IEA based on IGFALS (Hsa)
- Alb (albumin): implicated via orthology, IEA based on ALB (Hsa)
- Vldlr (very low density lipoprotein receptor): marker, IEP PMID:9186864
- Sod2 (superoxide dismutase 2): marker via orthology, IEA based on SOD2 (Hsa)
- Il1rn (interleukin 1 receptor antagonist): implicated via orthology, IEA based on IL1RN (Hsa)
- Soat2 (sterol O-acyltransferase 2): marker, IEP PMID:11967026
- Gpx1 (glutathione peroxidase 1): marker, IEP PMID:20685819
- Mnmip1 (manchette microtubule inner protein 1): implicated via orthology, IEA based on cindr (Dme)
- Lipc (lipase C, hepatic type): implicated, IDA PMID:9186885
- Pla2g7 (phospholipase A2 group VII): marker, IEP PMID:8692015 | marker via orthology, IEA based on PLA2G7 (Hsa)
- Scnn1g (sodium channel epithelial 1 subunit gamma): marker, IEP PMID:16189294
- Kirrel2 (kirre like nephrin family adhesion molecule 2): implicated via orthology, IEA based on kirre (Dme), syg-1 (Cel)
- Apoc2 (apolipoprotein C2): marker via orthology, IEA based on APOC2 (Hsa)
- Nos1 (nitric oxide synthase 1): marker, IEP PMID:12853118
- Apoc3 (apolipoprotein C3): marker via orthology, IEA based on APOC3 (Hsa)
- Scnn1b (sodium channel epithelial 1 subunit beta): marker, IEP PMID:16189294 | implicated, IAGP PMID:15075188
- Smad1 (SMAD family member 1): marker, IEP PMID:17803470
- Ppargc1a (PPARG coactivator 1 alpha): marker, IEP PMID:22874759
- Alox5 (arachidonate 5-lipoxygenase): implicated, IMP PMID:19194550
- Cd2ap (CD2-associated protein): implicated via orthology, IEA based on cindr (Dme)
- Cfi (complement factor I): marker via orthology, IEA based on CFI (Hsa)
- Scnn1a (sodium channel epithelial 1 subunit alpha): marker, IEP PMID:16189294 | implicated, IAGP PMID:15075188

Further genes annotated to more specific terms (34):
Daam2, Kank2, Nup160, Emp2, Dgke, C13h1orf226, Ccl11, Nos1ap, Kat2a, Nup85, Il13, Lamb2, Anxa5, Avil, Kat2b, Magi2, Ptpro, Stat6, Il17a, Nup93, Smarcal1, Cdkn1a, Lgals1, Tns2, Tbc1d9b,
Tbc1d8b, Tbc1d8, Nup133, Nup107, Lama5, Tbc1d9, Trpc6, Wt1, Nup205

Disease: nephrotic syndrome
A nephrosis characterized by marked increase in glomerular protein permeability resulting in marked elevation of urine protein levels, hypoalbuminemia, hyperlipidemia, and hypercoagulability.
Identifier: DOID:1184
Synonyms: Nephrotic Syndromes
Parent terms: is a syndrome; is a nephrosis
Child terms with annotated genes: Schimke immuno-osseous dysplasia (1); Pierson syndrome (2); lipoid nephrosis (6); familial nephrotic syndrome (37)
